ZFHX2 (Homo sapiens): relations recorded in curated interaction databases

ZFHX2 interacts with ADAMTSL4 (BioGRID) [PMID 32296183]; CYSRT1 (BioGRID) [PMID 32296183]; DDA1 (BioGRID) [PMID 37689310]; GPR37 (IntAct) [PMID 32814053]; GRN (IntAct) [PMID 32814053]; HNRNPL (BioGRID) [PMID 28611215]; KRTAP3-1 (BioGRID) [PMID 32296183]; MAPT (IntAct) [PMID 32814053]; POU6F2 (BioGRID) [PMID 32296183]; PTK2B (IntAct/BioGRID) [PMID 32707033].